Organism: Mus musculus
Source: Gene Ontology annotations
Aspect: biological process
Evidence codes: IMP mutant phenotype; ISO sequence orthology

Genes annotated directly (2):
- Adora2b (adenosine A2b receptor): acts upstream of or within, IMP (positively regulates guanylate cyclase activity) PMID:18340377
- Guca1a: involved in, ISO

GO term: positive regulation of guanylate cyclase activity
Any process that activates or increases the frequency, rate or extent of guanylate cyclase activity.
Identifier: GO:0031284
Synonyms: up regulation of guanylate cyclase activity; up-regulation of guanylate cyclase activity; upregulation of guanylate cyclase activity
Parent terms: is a positive regulation of cyclase activity; is a positive regulation of lyase activity; is a positive regulation of purine nucleotide biosynthetic process
